Organism: Sus scrofa
Source: Gene Ontology annotations
Aspect: molecular function
Evidence codes: IEA electronic annotation

Genes annotated directly (1):
- COQ9 (coenzyme Q9): enables, IEA

Further genes annotated to more specific terms (17):
RHO, CYP26B1, OPN5, CRABP2, RARA, RBP3, RBP4, PTGDS, CYP26A1, ABCA4, NR2F2, SERPINA5, ADH4, RBP1, RXRA, CYP2W1, CYP26C1

GO term: isoprenoid binding
Binding to an isoprenoid compound, isoprene (2-methylbuta-1,3-diene) or compounds containing or derived from linked isoprene (3-methyl-2-butenylene) residues.
Identifier: GO:0019840
Parent terms: is a lipid binding
Child terms with annotated genes: retinoid binding (17)
